Organism: Xenopus tropicalis
Source: Alliance of Genome Resources disease annotations
Evidence codes: IEA electronic annotation

Associated genes (1):
- cftr (cystic fibrosis transmembrane conductance regulator): implicated via orthology, IEA based on CFTR (Hsa)

Disease: autosomal recessive congenital bilateral absence of vas deferens
A congenital bilateral absence of vas deferens that has material basis in homozygous or compound heterozygous mutation in the CFTR gene on chromosome 7q31.2.
Identifier: DOID:0111864
Synonyms: congenital bilateral aplasia of vas deferens from CFTR mutation
Parent terms: is a autosomal recessive disease; is a congenital bilateral absence of vas deferens
